Relations of Homo sapiens ARHGAP30 in curated interaction databases, through Pathway Commons

ARHGAP30 interacts with ATG16L1 (BioGRID) [PMID 30196744]; DOCK7 (IntAct/BioGRID) [PMID 32203420]; H2BC21 (IntAct/BioGRID) [PMID 30021884]; RHOG (IntAct) [PMID 33513601]; RHOU (IntAct) [PMID 21565175]; RIGI (BioGRID) [PMID 32513696]; VIRMA (BioGRID) [PMID 29507755].